# STAT5A (signal transducer and activator of transcription 5A)

Organism: Homo sapiens
Source: ChEA3 tissue library, cervix
Content: genes co-expressed with the factor in samples of this tissue

Co-expressed genes (300):
JMJD7-PLA2G4B, STAT5B, DND1P1, SLC8B1, PIM2, MLKL, SIN3B, RBCK1, CFB, MAP3K15, SLC27A2, WDR45, PPP1R3G, DAPK1, SIM2, ADGRE2, OSBP2, BICDL1, MID1IP1, TMEM45B, ARAF, KCNK15, CPNE7, ABCG1, SETD1B,
TFR2, PDCD7, KIF21B, WASH7P, RRP12, LDLRAD3, CNNM2, TMPRSS3, NTS, ICAM1, SYDE1, DAGLB, DNAJA4, AHR, ARHGAP45, PNCK, AKAP8, KDM2B, ARHGEF4, AC234582.1, SEMA4A, KAT2A, C1orf226, MYO1E, SMOX,
PHF8, UBASH3A, QTGAL, ERN1, CAP2P1, HLA-U, TRIM29, FLNB, KLRK1, HTR3A, SH3BP2, CSGALNACT1, SLC16A8, KCNAB2, PPP1R3E, AKNA, MYO1G, MRGPRD, ADGRE5, TUBGCP2, DHX37, GHDC, UROC1, FGF17, APEX2,
ARRDC2, SPPL2B, CP, ULK1, CD68, GPRC5C, CHKA, TMEM52B, AL109927.1, GAA, IER3, SBK3, GFPT2, LTBP4, LCAT, PPP1R26, CCDC120, FOLR1, PAQR5, PLIN2, TEX36, CENPV, ZCCHC8, RHOT1P1, CXCR4,
SLC16A13, RP11-277P12.6, SLC6A8, SLC2A3, FBN3, ZNF672, SLC19A1, SYVN1, MAN2C1, RCOR2, ADM, CYP11A1, OTUD5, EGLN3, AC005943.2, SLC25A37, KLRC3, WFDC10B, HCG4B, PPCDC, FKBP11, SSTR5, KIAA0319, SERPINF2, DPH1,
MYBBP1A, SLC46A1, NTSR2, EVPLL, GARRE1, THSD4, CCN5, UCKL1, HRH1, IDUA, FBXW4, BAG6, GPX1, MATK, RP11-958N24.1, DNAH1, SELPLG, NPEPL1, AC234582.2, SLC41A3, FAM3A, YBX3, RP11-466H18.1, C2CD2L, MUC1,
UTP25, SLC12A4, PREX1, RNF216P1, PRICKLE3, SEMA4B, HK2P1, ATP8B4, TRIM40, SLC5A10, GTPBP2, TRPM2, RALGDS, CARD6, UNC93B1, BANF1P2, CES1, OLR1, MPI, SLC38A8, EDC4, DHX30, CENPT, IGLJCOR18, PLIN3,
GRB7, HGS, UBQLN2, ZNF395, CASP14, HLA-A, WFDC3, NUS1P1, ENO2, NOXA1, FIBCD1, CTSL, SCNN1D, ADPGK, SLC6A10P, GPRC5A, SLC29A3, ACTMAP, ZFYVE19, SYTL4, MED14, LOXL2, RP11-470B22.1, AGPAT2, AC013444.1,
HSD3B7, IMPDH1P4, NXF1, NPIPB3, TICAM1, RPRML, ALX1, NEIL1, TYSND1, WDR13, CDAN1, STC2, DLL4, GPR142, FA2H, HTR1D, CTD-2302E22.5, C5AR1, RPS28P7, TM4SF1, CA9, CLUH, TPSP2, COL4A6, TFRC,
SRMS, RIN1, RP11-565P22.6, SLC6A9, GTPBP3, DDIT4, IFITM10, SCAMP2, UXT, CFD, ASPDH, TERT, NOL3, S1PR4, PPP2R3B, PLP2, TMEM221, SLC66A1, TIGD3, ARHGEF28, CDK16, C2CD4A, MAN2A2, RARA, HDAC6,
RAB11FIP1, P2RX4, CH17-431G21.1, MAFK, SIK1, NAT10, DEPDC7, CALHM3, RP11-396M11.1, RPL13AP20, SLC27A3, RP11-235E17.2, TIMP1, RNF216, CPNE9, FOXC1, PIGA, AC090505.5, SOX13, IGHV1OR15-4, RP11-361C13.1, DGKZ, MNT, SLCO4A1, NPLOC4,
SHPK, SOX3, HPS1, PKD1P1, FNDC3B, MFSD12, FAM156A, SETD1A, SEMA6D, THEM6, SEZ6L2, MYO9B, MOB3A, XXBAC-BPG170G13.31, CGA, ANGEL1, C3, ZXDC, SFMBT2, CCDC22, JAK3, FOXF2, LMTK1, PARP6, FRMD8
